# AMP catabolic process

Organism: Homo sapiens
Source: Gene Ontology annotations
Aspect: biological process
Evidence codes: IBA biological aspect of ancestor; IDA direct assay; IEA electronic annotation; TAS traceable author statement

The chemical reactions and pathways resulting in the breakdown of AMP, adenosine monophosphate.

Genes annotated directly (6):
- NT5C1B (5'-nucleotidase, cytosolic IB): involved in, IEA
- ADA (adenosine deaminase): involved in, IEA
- XDH (xanthine dehydrogenase): involved in, IDA PMID:1619276; IEA
- AMPD3 (adenosine monophosphate deaminase 3): involved in, TAS PMID:9291127; IEA
- NT5C1A (5'-nucleotidase, cytosolic IA): acts upstream of or within, IDA PMID:11133996 | involved in, IDA PMID:11133996
- NT5E (5'-nucleotidase ecto): involved in, IBA

Identifier: GO:0006196
Synonyms: AMP breakdown; AMP catabolism; AMP degradation
Parent terms: is a purine ribonucleotide catabolic process; is a purine ribonucleoside monophosphate catabolic process; is a AMP metabolic process
